abnormal craniofacial region
Xenopus tropicalis, Xenbase phenotype annotations

Abnormality of craniofacial region.

Identifier: XPO:0101102
Synonyms: abnormality of craniofacial region

Genes whose perturbation gives this phenotype (2):
- pax9 (paired box 9): morpholino injection PMID:32813698; CRISPR PMID:32813698
- acbd6 (acyl-CoA binding domain containing 6): CRISPR PMID:37951597
